Organism: Rattus norvegicus
Source: Rat Genome Database disease ontology annotations
Evidence codes: ISO sequence orthology; ISS sequence or structural similarity

Genes annotated directly (2):
- Pus1 (pseudouridine synthase 1): ISO from CTD; ISO from ClinVar PMID:15108122; ISS from MouseDO
- Yars2 (tyrosyl-tRNA synthetase 2): ISO from CTD

Further genes annotated to more specific terms (1):
- mt-Atp6 (ATP synthase 6, mitochondrial)

Disease: myopathy, lactic acidosis, and sideroblastic anemia
A mitochondrial myopathy that is characterized by progressive exercise intolerance manifesting in childhood, onset of sideroblastic anaemia around adolescence, lactic acidaemia, and mitochondrial myopathy.
Identifier: DOID:0080099
Synonyms: HEREDITARY SIDEROBLASTIC ANEMIA WITH MYOPATHY AND LACTIC ACIDOSIS; Mitochondrial myopathy and sideroblastic anemia; MLASA
Parent terms: is a mitochondrial myopathy; is a sideroblastic anemia
Child terms with annotated genes: myopathy, lactic acidosis, and sideroblastic anemia 3 (1); myopathy, lactic acidosis, and sideroblastic anemia 1 (1); myopathy, lactic acidosis, and sideroblastic anemia 2 (1)
